Organism: Homo sapiens
Source: Harmonizome dataset HMDB Metabolites of Enzymes
Set type: metabolite
Association: protein-metabolite associations by manual literature curation
Measurement: association by literature curation

Genes (34):
- APOA1 (apolipoprotein A1)
- APOA4 (apolipoprotein A4)
- APOA5 (apolipoprotein A5)
- APOB (apolipoprotein B)
- APOC3 (apolipoprotein C3)
- APOE (apolipoprotein E)
- CD36 (CD36 molecule (CD36 blood group))
- CEL (carboxyl ester lipase)
- CES1 (carboxylesterase 1)
- CETP (cholesteryl ester transfer protein)
- CPT1A (carnitine palmitoyltransferase 1A)
- CPT1B (carnitine palmitoyltransferase 1B)
- CPT2 (carnitine palmitoyltransferase 2)
- DGAT1 (diacylglycerol O-acyltransferase 1)
- DGAT2 (diacylglycerol O-acyltransferase 2)
- LIPA (lipase A, lysosomal acid type)
- LIPC (lipase C, hepatic type)
- LIPE (lipase E, hormone sensitive type)
- LIPF (lipase F, gastric type)
- LIPG (lipase G, endothelial type)
- LPL (lipoprotein lipase)
- MGLL (monoglyceride lipase)
- MOGAT1 (monoacylglycerol O-acyltransferase 1)
- MOGAT2 (monoacylglycerol O-acyltransferase 2)
- MOGAT3 (monoacylglycerol O-acyltransferase 3)
- MTTP (microsomal triglyceride transfer protein)
- P4HB (prolyl 4-hydroxylase subunit beta)
- PLB1 (phospholipase B1)
- PNLIP (pancreatic lipase)
- PNLIPRP1 (pancreatic lipase related protein 1)
- PNLIPRP2 (pancreatic lipase related protein 2 (gene/pseudogene))
- PNPLA3 (patatin like domain 3, 1-acylglycerol-3-phosphate O-acyltransferase)
- PNPLA4 (patatin like domain 4, phospholipase and triacylglycerol lipase)
- SLC27A1 (solute carrier family 27 member 1)

Gene set: TG(20:4(8Z,11Z,14Z,17Z)/24:1(15Z)/22:6(4Z,7Z,10Z,13Z,16Z,19Z))
Link: http://www.hmdb.ca/metabolites/HMDB55609
